GO term: post-chaperonin tubulin folding pathway
Species: Saccharomyces cerevisiae S288C
Database: Gene Ontology annotations
Description: Completion of folding of alpha- and beta-tubulin; takes place subsequent to chaperonin-mediated partial folding; mediated by a complex of folding cofactors.
Identifier: GO:0007023
Parent terms: is a tubulin complex assembly
Aspect: biological process
Evidence codes: IBA biological aspect of ancestor; IDA direct assay; IEA electronic annotation; IMP mutant phenotype

Genes annotated directly (5):
- ALF1 (Alf1p): involved in, IDA PMID:9885248; IMP PMID:9885248
- CIN1 (Cin1p): involved in, IEA
- CIN2 (GTPase-activating protein CIN2): involved in, IEA; IBA
- PAC2 (Pac2p): involved in, IBA
- RBL2 (Rbl2p): involved in, IEA
